Regulation of Cardiac Muscle Hypertrophy (GO:0010611)
Homo sapiens, Enrichr library GO Biological Process 2026

Set type: genes annotated to a Gene Ontology biological process
Resource: http://www.geneontology.org/

Genes (28):
ADRA1A ADRA1B AGT ARRB2 BMP10 CAMK2D CAV3 EDN1 GLRX3 HAND2 IGF1 IL6ST LMCD1 MEF2A MLIP MRGPRD MTPN NOTCH1 NR4A3 P2RX4 PARP1 PDE9A PRKCA RGS2 ROCK1
ROCK2 SLC9A1 SMAD4
